Organism: Homo sapiens
Source: Human Phenotype Ontology gene annotations

Genes with this phenotype in their diseases (3):
- COL9A1 (collagen type IX alpha 1 chain): Multiple epiphyseal dysplasia due to collagen 9 anomaly (ORPHA:166002, occasional)
- COL9A2 (collagen type IX alpha 2 chain): Multiple epiphyseal dysplasia due to collagen 9 anomaly (ORPHA:166002, occasional)
- COL9A3 (collagen type IX alpha 3 chain): Multiple epiphyseal dysplasia due to collagen 9 anomaly (ORPHA:166002, occasional)

Further genes annotated to more specific terms (4):
BGN, IFIH1, PSMD12, SLC26A2

Phenotype: Abnormal radial epiphysis morphology
Identifier: HP:0003999
Synonyms: Abnormality of radial epiphyseal plates; Abnormality of radial epiphyses
Parent terms: is a Abnormal morphology of the radius; is a Abnormal upper limb epiphysis morphology
Child terms with annotated genes: Cone-shaped distal radial epiphysis (1); Flattened radial epiphyses (1); Abnormality of the distal radial epiphysis (2)
